Organism: Homo sapiens
Source: DGIdb

Targets (11):
- GUCY1A1 (guanylate cyclase 1 soluble subunit alpha 1): activator; ChEMBL
- CYB5R2 (cytochrome b5 reductase 2): PharmGKB
- CYB5R1 (cytochrome b5 reductase 1): PharmGKB
- GUCY1B1 (guanylate cyclase 1 soluble subunit beta 1): activator; ChEMBL
- GC (GC vitamin D binding protein): TTD
- GUCY1B2 (guanylate cyclase 1 soluble subunit beta 2 (pseudogene)): activator; ChEMBL
- GUCY1A2 (guanylate cyclase 1 soluble subunit alpha 2): activator; ChEMBL
- CYB5R3 (cytochrome b5 reductase 3): PharmGKB
- CYB5R4 (cytochrome b5 reductase 4): PharmGKB
- PRL (prolactin): NCI
- NPR1 (natriuretic peptide receptor 1): TEND, TdgClinicalTrial

Compound: ISOSORBIDE DINITRATE
